Organism: Mus musculus (genes given as human orthologs)
Source: Harmonizome dataset Allen Brain Atlas Adult Mouse Brain Tissue Gene Expression Profiles
Set type: tissue
Association: gene-tissue associations by differential expression of gene across tissues
Measurement: gene expression by in situ hybridization

High expression (293):
LRIG3 IFNA4 EDNRA SEMA3F KEL GIPC2 APOH LITAF ACTBL2 MED1 PPP1R35 LRRC19 BFSP1 H2BC18 TXNDC8 DDIAS HYKK KIZ CASP4 YARS2 RDM1 SOX14 SHB HAUS7 PPIL4
MEI1 PDCD2L RPP25 NUDT5 WRN NUP35 PRKAG3 PFAS CARD11 WBP2NL ATPSCKMT NEUROD4 SACK1F IL2RA MSRB3 NEK3 VEZF1 RNASE12 UPK2 TRAPPC6A SPIC ABRAXAS1 BCLAF3 CECR2 ENAM
EIF2B1 ADGRG6 SPATA25 S100A14 TCF7L1 KRT79 AQP2 EPHB1 ITGB3BP SCO1 RIPOR3 MRGPRX4 ADAM12 UCP1 SLC47A1 OTUD6B PIGN LGALS4 NHERF4 CARS1 OR10S1 ZNF569 TNFRSF11A GPR15 NINL
C19orf38 CKMT2 SPATA22 RASGRP2 CIP2A PRR16 EDN2 YEATS4 RASSF10 FANCB PHAF1 DESI1 TOGARAM1 FAAP24 ACSF3 PRSS27 TTN SH2D4A OR4B1 FAT4 FAM180A CSF2RA C11orf86 FAM3B SLCO2A1
ADAM17 APBB3 GFOD2 PIP4P2 ATP2B3 HNRNPM OR51D1 SOX17 POU4F2 ZNF426 MMP27 ZNF335 PFKFB1 OR5I1 CATSPERB TNFRSF18 ACSBG1 MYO6 SLC25A26 CDC25A C1orf185 METTL13 PIM3 TSPO2 ADAD1
ASRGL1 PIAS2 WNT5B PHTF1 CAVIN1 WFDC9 OR1B1 FZD1 KIRREL1 PRX PHLDB2 KCNAB3 UBE2C PYGM OR3A3 GALE POP7 NID1 RNF111 ATM PLXDC1 RAD9B ARPC5L DLG5 FABP4
MAB21L1 OLFML3 CFAP184 AIRIM SMC2 RHBDL2 KHNYN IL18R1 ANXA1 DSG1 RGR ZNF239 SEMA7A NCDN HEPACAM WDFY1 GBP2 ELP6 LYG1 CENPB KIF4A EMILIN1 MRC2 FBXL9P TRAM1
SALL2 DIAPH3 BMP2 WNK4 PGAP6 SLC35H1 CBLN2 SHARPIN SSTR5 RBM48 TBPL2 RUMY1 RNF144A KIRREL3 IL38 CFAP74 NT5C2 IQGAP3 DEPDC1 COL24A1 PLA2G4B PPP1R14D VEGFA TRIM60 ICAM2
POLR3GL AIP ACAP1 IL33R GATA3 TMEM45B CITED2 SEPTIN12 KITLG SH3BP2 FXYD4 SPECC1 RICTOR JMJD6 NAPSA RUNDC3B SUGT1 ZNF526 CST6 SYCP1 COL1A1 TRIM37 VAMP7 SPARCL1 ARHGAP5
CITED1 TRNAU1AP AP1S2 PARP14 ZSWIM4 DEPDC1B THBS2 CORO6 RNF212 TRAM1L1 AHNAK RNF207 CNTN6 ALPI KAT2B CAVIN3 COXFA4L2 FGF23 CD3D ERMAP PPA2 KCNA2 UPP1 MAB21L4 MTMR7
BPIFB6 GBGT1 PTRH1 APLN RALGAPA2 HJURP SLC37A4 IDI1 JSRP1 TMEM64 OR8I2 PARP12 SFTPD KCNQ4 PARP10 ZFHX4 RASEF KIF2C TREH ASGR2 DMRTB1 OR13D1 ZBTB37 XAF1 GALNT4
CPA4 FGG EDEM3 SLC6A20 SLC38A11 TSEN2 KCNMB2 ZDHHC16 GDF10 PFN4 PAIP1 NCEH1 PLXNA1 CD163 S100A1 NAA50 FCGRT CWF19L2

Low expression (363):
MCM4, TNFRSF8, VMA22, VIPR2, CPA5, FOXG1, ENTPD5, ACVR1C, SRBD1, ADCY4, PKD2L2, KRT84, RIOX2, FGF3, MACIR, ACMSD, TMEM52, FAM53A, MAPK1IP1L, IL4, BPIFB1, KIF26A, MALL, IL17F, GAS2L1,
MAOB, CMPK1, TOP3B, RAB3B, DAZ2, BACE2, PEAK1, ANXA7, PGLYRP3, FCF1, RALGPS2, AKNAD1, ILKAP, HARS2, FILIP1, TBX6, ACTN4, SYT4, CCDC116, LYPD4, GTF3C5, C10orf62, ZBTB21, LRRC14, SLC25A35,
MYO5B, RNF121, ADGRF1, FOXA3, ZNF488, TRHDE, PDK4, PNMA2, GASK1A, ARPC1A, TPP2, HAUS4, MYL6B, NADSYN1, EXOC7, CAMK1G, YAP1, CCDC134, PALB2, GPR174, WEE2, EMILIN3, OR4M1, RMND5B, SPATA13,
ZXDC, TRPC5, PRC1, NTRK3, TRPM1, CNOT1, EIF2S1, RIIAD1, ZFP3, COQ8B, PON3, TARM1, TMEM39B, POC1A, C22orf23, CYB5R4, SPN, XPC, YBX1, ARHGDIA, DNASE1, IL6, NUCB2, H2BC10, CETN3,
MYG1, DNAJA4, SLCO6A1, SMG5, GLMP, MRPS23, RRM2, PCGF1, CEP55, CHAF1B, B3GALNT1, ACVR2B, GEMIN5, CDC42BPG, REST, POC1B, BAIAP2L2, DCAF10, HSD17B10, SLC22A24, OOEP, AKR1B10, ART3, MACO1, PLBD1,
ERI1, CDA, BHMT2, PTPN7, PCSK4, PKD1L2, ACSL4, TAAR5, EHD2, WIF1, CDC42EP2, BBS1, ATP11B, PIK3R4, PRLHR, HOXA2, GAS2L3, SPCS2, MGAT1, SLC25A32, C19orf47, MAFK, CRADD, CLDN2, BCAT2,
ABHD12B, IFNE, PARN, NDUFA7, SNAPC2, DPH7, TEX28, ANAPC13, DPH6, AVP, FADS1, NUF2, AURKB, SLC31A1, CLDN7, P2RY6, OSMR, TSR3, FMO2, BNIPL, GPRIN3, ZNF474, MMS19, GLS, FABP3,
AZIN1, KIF18A, USE1, GABRR2, TRAPPC3L, ENTREP1, CASTOR1, IL6R, CXCR4, STK4, TMC4, ARPC5, CFAP68, CFAP65, GJD3, UBE2G2, ANKRD28, UTS2R, FAM76B, LYPD8, IFT52, SMIM23, CNOT6L, ANKS3, LGALS12,
ULBP1, EXOSC6, TTC12, CNGA2, JMJD8, INIP, GOSR1, KCNK7, IZUMO1R, AP4M1, ELF4, RXFP1, CFAP58, GNA14, APH1A, LIPT1, EPHA7, WDR74, NUDT7, PECR, TRHR, MORN3, OSGIN1, NDUFAF1, UFL1,
MTHFR, CD5L, FHAD1, YDJC, NMUR1, SERPINA3, GPRIN2, CCR6, FARS2, ENKD1, MTX2, ISY1-RAB43, GALC, EIF2B2, GABRA2, TERF1, RABGAP1L, ARF3, SLC35D2, GHRL, XRN1, ARTN, SERPINB2, PBX1, HNRNPR,
RPS12, ELOVL7, FOXD4, ACAA2, ITGA1, ACACB, SHCBP1L, PTGER2, BBOX1, GSTM1, PDIA2, SPIN4, PTP4A2, PDIK1L, SLC6A16, MIA2, TOMM40, NEURL1B, LRRN4CL, C16orf96, EFCAB11, SLC35F4, BCL2L2, SLC35B3, ZNF395,
SNRNP27, IPO13, SHMT1, NUP133, ALG6, THNSL2, RPL18A, VPS11, PPIL1, TMEM248, ANKRD29, HPSE2, ZNF277, SLC51A, STAT2, GPR62, DNAH9, ZNF879, FBXL21P, CFAP418, HYPK, RNPS1, GSX2, SPATA7, MYL4,
QTRT1, RPS10, ZBTB14, ALDH16A1, PEX5, PWP1, TMPO, TRPV1, ZNF786, GRM2, MRM2, S100A9, TBC1D10C, SLC6A18, CRH, ASXL3, CLPTM1L, FOXN2, PLAAT5, ELMO3, AK4, ELF2, CD226, ISLR2, SLC18A3,
GALR1, PLOD2, EDEM1, EFL1, ZCCHC9, WDR47, EMILIN2, EXOSC2, LSG1, NMB, CYB561D1, HEATR6, NAGK, SLC26A8, CLYBL, SALL3, SYNRG, C14orf119, HM13, FBXO42, TLE1, LRRC55, RAD54L, PRELID3B, PTRH2,
CSNK1G3, GFRA3, CBX5, PCDHA7, KAT7, CCNJ, TGFBR1, PNLIPRP2, TOR1A, ZAN, TMEM62, UBQLNL, CEP112

Set: Inferior colliculus, external nucleus
